Gene set: GOBP_REGULATION_OF_MITOCHONDRIAL_GENE_EXPRESSION
Species: Mus musculus
Database: MSigDB 2026.2.Mm, GO biological process
Description: regulation of mitochondrial gene expression
Exact source: GO:0062125

Members (36):
Alkbh1 C1qbp Cdk5rap1 Coa3 Ddx3x Fastkd2 Fastkd3 Kansl1 Kansl3 Kat8 Lrpprc Malsu1 Mettl4 Mettl8 Mpv17l2 Mterf3 Mtg1 Mtg2 Mtres1 Nfat5 Ngrn Nsun3 Prkaa1 Rbfox2 Rmnd1
Rpusd3 Rpusd4 Shmt2 Sirt3 Slc6a6 Taco1 Tefm Thap11 Trmt10c Trub2 Uqcc2
